Organism: Xenopus laevis
Source: Gene Ontology annotations
Aspect: molecular function
Evidence codes: IEA electronic annotation

Genes annotated directly: enables, IEA (40):
fut8.S, b3gnt2.S, b4galnt1.L, b3galt1l.2.L, b3gnt4.S, b3galt2l.2.L, b3gnt5.S, alg8.S, b3galt1.L, b4galnt1.S, b3gnt7.L, b3gnt3.2.L, alg13l.L, abo.3.L, b3galt2.L, fut8.L, b3galt4.L, b3galt1.S, abo.2.L, b3galt2l.7.S, ugt8.S, b3galnt2.L, ugt8.L, b3gnt9.L, b3galt5.2.S,
b3gnt3.S, b3gnt4.L, b3gnt7.S, alg6.L, b3gnt2.L, alg6.S, b3galt6.L, b3galt2l.4.L, b4galnt2.L, b3galt2l.5.L, a4gnt.L, b3galt6.S, b3gnt5.L, b3galt5l.L, b3galt2l.6.S

Further genes annotated to more specific terms (172):
b4galt5.S, b4galt6.S, b4gat1.L, qtman.S, b4galt4.L, pomgnt2.L, fut3.L, pigc.L, b3gat1l.L, ext1.L, large2.S, mgat3.L, galnt16.L, pomt2.L, c1galt1.S, galnt13.S, mgat2.L, c1galt1.L, b4galt7.L, b4galt2.L, pygl.S, colgalt2.L, b4galt1l.L, has2.L, alg10.S,
alg5.L, pofut3.L, gcnt3.L, pigm.L, dpm1.S, mgat2.S, ext2.S, alg11.S, ext1.S, chsy1.S, galnt14.L, alg12.L, ugt1a6.S, uggt1.L, fut2.L, b4galt4.S, csgalnact2.L, csgalnact1.S, b4galt3l1.S, gyg2.L, pofut2.L, b4galt3l1.L, dpm1.L, mgat4a.L, tmtc1.S,
galnt6.3.L, piga.L, fut2.S, mgat5.L, pygm.S, b4galt1.2.S, extl3.L, ugcg.L, b3gat3.L, b3gat2.L, pofut2.S, gbe1.L, gcnt1.L, mgat3.S, b4galt3l2.L, rfng.L, b4galnt4.S, extl2.L, ogt.L, galnt5.L, stt3a.S, extl3.S, pomt1.S, alg1.L, b4galnt3.S,
b4galt3l2.S, galnt1.S, has3.S, fut5.S, pigp.L, b4galt2.S, mgat4d.S, gys1.L, agl.L, pofut4.L, pygb.S, stt3a.L, galnt6.S, galnt13.L, lfng.L, pygl.L, fut9.L, mgat4a.S, alg10.L, galnt3.L, tmtc1.L, alg5.S, eogt.L, galnt5.S, gyg1.L,
ugt3a2.L, uggt2.L, gcnt2.2.L, galnt14.S, fut7.L, lfng.S, mgat1.S, b4galnt4.L, b3gat1l.S, b4galt5.L, large2.L, b4galt3.S, XB5871033.S, chpf.S, b4galt6.L, pomgnt1.S, fut1.L, galnt10.L, stt3b.S, mgat4g.S, stt3b.L, gyg1.S, agl.S, galnt3.S, pigq.L,
b4galt1.S, alg13.L, pygb.L, alg11.L, chpf2.S, tmtc3.L, b4galt1.L, alg2.L, b4galt3.L, b4galnt3.L, galnt11.S, has1.S, chsy1.L, fut1.S, fut6.2.L, XB990816.L, tmtc2.L, tmtc2.S, pofut4.S, colgalt1.S, XB5871033.L, mgat2l.L, tmtc4.L, ugt1a1.L, gba1.L,
fut9.S, chpf.L, b4galt7.S, csgalnact1.L, mgat4d.L, ugcg.S, mgat5b.L, fut4.S, mgat1.L, b3gat2.S, fut6.S, galnt11.L, colgalt1.L, alg3.S, b3gat1.S, pofut1.L, ext2.L, XB990816.S, has2.S, uggt2.S, galnt2.S, gbe1.S

GO term: hexosyltransferase activity
Catalysis of the transfer of a hexosyl group from one compound (donor) to another (acceptor).
Identifier: GO:0016758
Synonyms: transferase activity, transferring hexosyl groups
Parent terms: is a glycosyltransferase activity
Child terms with annotated genes: mannosyltransferase activity (18); 1,4-alpha-glucan branching enzyme activity (2); 4-alpha-glucanotransferase activity (2); oligosaccharyl transferase activity (4); 1,4-alpha-oligoglucan phosphorylase activity (5); acetylglucosaminyltransferase activity (47); acetylgalactosaminyltransferase activity (30); galactosyltransferase activity (32); fucosyltransferase activity (20); glucuronosyltransferase activity (16); glucosyltransferase activity (16); hyaluronan synthase activity (4)
